# UDP-N-acetylglucosamine metabolic process (GO:0006047)

Organism: Caenorhabditis elegans
Source: WormEnrichr library GO Biological Process AutoRIF Predicted zscore
Set type: genes predicted for the term from their co-expression with genes already linked to it

Genes (200):
sqv-2, zyg-9, K12D12.5, puf-5, clk-2, zyg-11, cey-2, F44E7.4, gyg-2, F56C9.6, cpg-3, rnp-8, cpb-1, gldi-2, Y57A10A.31, rga-3, mre-11, cyp-31A5, T23B12.6, tcc-1, glh-2, cyp-31A3, mip-2, rmh-1, dagl-2,
nos-1, acs-13, vacl-14, D1044.6, hpo-40, K09D9.12, F54E12.2, R06C7.2, W06B4.1, cbd-1, gla-3, elli-1, R10H10.7, zwl-1, ptc-1, pgap-1, sel-5, T05H10.1, cyld-1, ife-3, egg-6, car-1, ced-3, acly-2, egg-1,
hxk-1, F55A11.7, T04A8.7, egg-4, gfat-2, plk-2, dna-2, ztf-20, C27D9.1, xrep-4, T21B10.3, memi-2, lin-41, C06A1.4, zipt-7.1, dro-1, Y102A5C.5, npp-14, usp-4, mip-1, tbcd-1, npp-9, acs-19, rad-54.L, mrp-4,
nemp-1, Y56A3A.16, C14B1.7, deps-1, memi-1, cpb-3, kca-1, xnd-1, plk-3, pup-2, marc-3, chs-1, glp-1, cpn-1, rev-3, perm-1, cdc-48.1, rml-1, wago-1, ubxn-3, ppm-1.A, cpg-2, efa-6, gld-1, gld-4,
zim-3, vps-35, ZK688.5, bath-40, hrde-1, msh-6, sqv-1, wrn-1, cey-3, Y59A8B.21, cul-3, mex-1, wee-1.3, maph-1.2, mex-5, sep-1, puf-8, daz-1, Y65A5A.2, F31F6.3, oops-1, rme-2, sqv-5, spe-39, Y54G11A.1,
wdr-5.3, R07B7.2, gtbp-1, rskn-1, T07C4.3, pod-1, cpg-1, ptr-2, T19B4.5, cpar-1, acs-4, F41H10.3, uba-1, dab-1, F45F2.10, ZK637.6, wago-4, puf-10, Y75B12B.1, T24D1.3, ubxn-6, dgtr-1, F43D2.2, K04C1.5, inpp-4B,
C50E3.5, memi-3, Y41D4B.4, egg-3, gldi-5, H05L14.2, R04D3.3, F31F6.2, ima-1, F26F2.7, T09F3.2, K11H3.4, C17H12.2, cye-1, pygl-1, scav-2, K11H3.8, puf-11, egg-2, kars-1, Y48G1BL.5, dpf-5, tdc-1, oma-2, cept-2,
gfat-1, F54D11.3, parp-1, rpn-1, T01C3.3, duo-1, ntl-2.2, mrp-7, puf-3, par-3, usip-1, lotr-1, R119.1, nefr-1, gln-5, cgh-1, C01F1.6, F31F6.1, vha-7, sqv-4, cyp-31A2, Y53C12A.11, abi-1, pipp-4P, ima-2
